negative regulation of translation in response to stress
Escherichia coli K-12, Gene Ontology annotations

Any process that stops, prevents or reduces the rate of translation as a result of a stimulus indicating the organism is under stress.

Identifier: GO:0032055
Synonyms: down regulation of translation in response to stress; down-regulation of translation in response to stress; downregulation of translation in response to stress
Parent terms: is a negative regulation of translation; is a regulation of translation in response to stress
Aspect: biological process
Evidence codes: IDA direct assay

Genes annotated directly (1):
- rmf (ribosome modulation factor): involved in, IDA PMID:7677746
